Convex nasal ridge (HP:0000444)
Homo sapiens, Enrichr library Human Phenotype Ontology

Set type: genes associated with a phenotype
Resource: http://www.human-phenotype-ontology.org/

Genes (49):
- ASPH (aspartate beta-hydroxylase)
- ASXL1 (ASXL transcriptional regulator 1)
- ATP7A (ATPase copper transporting alpha)
- ATR (ATR checkpoint kinase)
- ATRIP (ATR interacting protein)
- BANF1 (barrier to autointegration nuclear assembly factor 1)
- C12orf57 (chromosome 12 open reading frame 57)
- CEP152 (centrosomal protein 152)
- COL1A1 (collagen type I alpha 1 chain)
- COL1A2 (collagen type I alpha 2 chain)
- COL3A1 (collagen type III alpha 1 chain)
- CPAP (centrosome assembly and centriole elongation protein)
- CREBBP (CREB binding lysine acetyltransferase)
- DNA2 (DNA replication helicase/nuclease 2)
- EFEMP2 (EGF-like fibulin extracellular matrix protein 2)
- EP300 (EP300 lysine acetyltransferase)
- ERF (ETS2 repressor factor)
- FGFR2 (fibroblast growth factor receptor 2)
- FGFR3 (fibroblast growth factor receptor 3)
- LMNA (lamin A/C)
- LRP4 (LDL receptor related protein 4)
- MBTPS2 (membrane bound transcription factor peptidase, site 2)
- MEIS2 (Meis homeobox 2)
- MPST (mercaptopyruvate sulfurtransferase)
- NBN (nibrin)
- NHEJ1 (non-homologous end joining factor 1)
- PCNT (pericentrin)
- PEPD (peptidase D)
- POLD1 (DNA polymerase delta 1, catalytic subunit)
- PTF1A (pancreas associated transcription factor 1a)
- RBBP8 (RB binding protein 8, endonuclease)
- RMRP (RNA component of mitochondrial RNA processing endoribonuclease)
- RNASEH2A (ribonuclease H2 subunit A)
- RNU4ATAC (RNA, U4atac small nuclear)
- RUNX2 (RUNX family transcription factor 2)
- SATB2 (SATB homeobox 2)
- SCARF2 (scavenger receptor class F member 2)
- SLC2A10 (solute carrier family 2 member 10)
- SLCO5A1 (solute carrier organic anion transporter family member 5A1)
- SULF1 (sulfatase 1)
- TBCE (tubulin folding cofactor E)
- THRB (thyroid hormone receptor beta)
- TWIST1 (twist family bHLH transcription factor 1)
- UBR1 (ubiquitin protein ligase E3 component n-recognin 1)
- VIPAS39 (VPS33B interacting protein, apical-basolateral polarity regulator, spe-39 homolog)
- VPS13B (vacuolar protein sorting 13 homolog B)
- VPS33B (VPS33B late endosome and lysosome associated)
- WRN (WRN RecQ like helicase)
- ZMPSTE24 (zinc metallopeptidase STE24)
